4-aminobutyrate transaminase complex
Dictyostelium discoideum, Gene Ontology annotations

A homodimeric protein complex that possesses 4-aminobutyrate transaminase activity.

Identifier: GO:0032144
Synonyms: ABAT complex; GABA transaminase complex; GABA-T complex
Parent terms: is a intracellular protein-containing complex; is a transferase complex
Aspect: cellular component
Evidence codes: ISS sequence or structural similarity

Genes annotated directly (1):
- gabT (4-aminobutyrate transaminase): part of, ISS
